# MP_ABNORMAL_INTERCELLULAR_SIGNALING_PEPTIDE_OR_PROTEIN_LEVEL

Organism: Mus musculus
Source: MSigDB 2026.2.Mm, Mammalian Phenotype Ontology

abnormal concentration of any regulatory protein or peptide that is a signaling molecule involved in the process of paracrine communication

Members (491):
Tlr4, Fam3d, Foxo1, Nfil3, Lsm3, Dhx58, Tmem268, Nckap1l, Gpr183, Arid5a, Icosl, Atf2, Nfkbia, Klk6, Lyn, Pomc, Klhdc10, Zfpm1, Tmem106a, Lep, Mavs, Zdhhc12, Itgb3, Cabin1, Procr,
Plcd1, Pglyrp2, Rnf115, Spon2, Bcl6, Ifnl3, Scarb1, Foxp3, Serpinb1a, Stx11, Dusp11, Smg1, Il1b, Ackr4, Il36a, Ifnb1, S1pr3, Il1r2, Traf2, Dmd, Pacsin1, Clec4d, Lrrc19, Riox2, Klra17,
Ifngr1, Smpdl3b, Olr1, Muc5ac, Adora2b, Rab27a, Tfpi2, Irf9, Il1rn, Il27ra, Cbs, Tlr7, Il6st, Cd200, Tyk2, Il22, Zg16, Ahr, Fcer1a, Zdhhc1, Zcchc3, Mta2, Nkg7, Tnfrsf10b, Chrna7,
Il12rb2, Nmi, Nfatc2ip, Zdhhc11, Rragc, Hspb8, Copg1, Col1a1, Asah1, Wdr41, Ncoa3, Rnf122, C3, Icos, Il10, Sftpd, Aire, Lif, Sectm1a, Zc3h12a, Jph4, Mst1r, Vav3, Ramp1, Marchf3,
S100a9, Map3k14, Mstn, Gpr35, Il27, Snx8, Rhbdd3, Wwp2, Ube2s, Aim2, Runx3, Thbd, Mvk, Serpine1, Krt1, Misp, Maged1, Mug1, Cxcr2, Twist2, Rhbdf2, Mtfmt, Zfp35, Mapkapk2, Il13ra1,
Traj18, Hcfc2, Ddx60, Sh3bp2, C4bp, Ido1, Cgas, Sike1, Pla1a, Brd2, Xaf1, Lbp, Lrrc55os, Tnfrsf1a, Oasl1, Card9, Plau, Ifit1, Slc6a14, Lilrb4a, Pip4k2c, Ppt1, Rorc, Mcam, Sting1,
Ccdc50, Tradd, Tlr3, Rnf128, Trim13, Zranb1, Akr1b8, Irak2, Parp1, Tnf, Arrb2, Lrrc4c, Clec4e, Gpr101, Gt(ROSA)26Sor, Nlrp6, Cd163, Sftpa1, Cebpd, Il12b, Ptger4, Il36g, Tnfaip8l2, Msmp, Fmo1,
Cxcl10, Ctsc, Atg16l1, Bbs12, Abraxas2, Itgb2, Trex1, Trp53, B2m, Il10ra, Pld4, Uvrag, Cux1, Ddx46, Lacc1, Mif, Il18bp, Prkab1, Pla2g10, Selenok, Ace2, Icam1, Colgalt2, Fos, Gbp5,
Tmem219, Vsig4, Ccr5, Prdx5, Hectd3, Pycard, Pde4d, Usp49, C3ar1, Ifng, Sra1, Mep1a, Siglece, Cd44, Socs1, Casp12, Tnfaip8, Mxra8, Hnrnpd, Lepr, Il12a, Ash1l, Pilrb1, Ticam1, Sgms1,
Gnai2, Nmu, Vdr, Mertk, Sarm1, F12, Dgkz, Rc3h1, Plaur, Sirt3, Ffar2, Fas, Il6ra, Crebbp, Trpm2, Cpb2, Dusp1, Cxcl5, Mmp25, Csf1r, Il23a, Tnk2, Trem2, Bag4, Marchf7,
Mc4r, Ctse, Peli1, Tlr2, Usp21, Hgsnat, Crh, Brcc3, Hexb, Nfkbib, N4bp1, Slamf6, Bpi, Hif1a, Flg, Il23r, Stat1, Il17a, Btnl2, Flt3, C5ar1, Itln1, Socs2, Retnlb, Apex1,
Ccr3, Uox, Clec7a, Spon1, Il13, Wfdc2, Pcsk1, Il6, Abcb4, Ace, Ptgs2os, Smad3, Runx1, Cd19, Siglech, Il25, Ccl2, Ms4a7, Hck, Slc33a1, Dtx1, F3, Mir139, Trim38, Parp9,
Lgmn, Nlrc3, Grem2, Lat2, Casp4, Tollip, Mmp19, Serpina6, Sirt7, Olfm4, F2r, Trim29, Rsad2, Klra8, Lrrc25, Marchf5, Il17rc, Vav1, Trafd1, Irf7, Prf1, Pla2g4a, Cd47, Tlr8, Ccr1,
Txndc2, Mir146, Clca1, Tmem160, Trim35, Adamdec1, Tasl, Unc93b1, Inpp5d, Cxcr3, Mmp9, Il2, Il31ra, Clec4a2, Pzp, Fhip2b, Il18, Igtp, Rasal3, Peli2, Rdur, Irf3, Trim31, Raph1, Cav1,
Ptpn6, Clec4b1, Cd14, Nod2, Fibcd1, Samsn1, Apba3, Mcpt1, Tbc1d23, Plat, Otud1, Dusp22, 1700016L21Rik, Atp7b, Snrnp40, Il12rb1, Trim8, Trim21, Lta, Nrip1, Il5, Prkce, Enpp2, Irak4, Egr1,
Gpr21, Nlrp12, Parg, Mefv, Fyn, Lao1, Znfx1, Ager, Ifnar1, Il1r1, AW112010, Cfhr1, Ifit2, Lrrc8e, Foxn1, Selenov, Slc15a4, Sros1, Hrh4, Cd209d, Elf4, Slpi, Ier3, Ackr1, Gata1,
Stat6, Jmjd8, Clic4, Ifi204, Yod1, Psmb10, C1qtnf4, Il1a, Akr1c21, Usp20, Zc3h12c, Mir122, Nfkb1, Tbk1, Il13ra2, Lgals3bp, Stk38, Nlrp3, Ifih1, Vav2, Sod1, Osmr, Tbx21, Tgif1, Relb,
Htra2, Il21, Notch2, Ifi35, Il17b, Trim41, Smcr8, Siglec1, Ccdc92, Pdia6, Mpl, Tslp, Trim65, Fcer1g, Cebpb, Prap1, Cd36, Stat4, Irgm1, Sphk1, Hdac6, Sort1, Pik3cd, Card11, Mbl1,
Nfe2l2, Cxcl16, Ldlr, Ngfr, Marchf2, Polg, Adam17, Itgal, Fasl, Htr2c, Myd88, Ttc39aos1, Npy1r, Slc2a6, Tnfrsf1b, C9orf72, Rigi, Adar, Cyrib, Cd28, Gimap5, Ing4, Il4ra, Ptgdr2, Spp1,
Mcoln2, F2rl1, Usp18, Ppia, Irf5, Kit, Itgad, Nipbl, U90926, Zdhhc2, Leprot, Nlrx1, Gkn2, Qprt, Mir21a, Irf1

Exact source: MP:0008835
